Lycodes reticulatus: curated Gene Ontology annotations
Source: UniProt-GOA
Evidence codes: ISS sequence or structural similarity

hemoglobin complex (cellular component, GO:0005833)
- hbb1 (Hemoglobin subunit beta-1): part of, ISS
- hbb2 (Hemoglobin subunit beta-2): part of, ISS
- hba (Hemoglobin subunit alpha): part of, ISS

oxygen carrier activity (molecular function, GO:0005344)
- hbb1: enables, ISS
- hbb2: enables, ISS
- hba: enables, ISS

oxygen transport (biological process, GO:0015671)
- hbb1: involved in, ISS
- hbb2: involved in, ISS
- hba: involved in, ISS
